Set: pyrvinium
Species: Homo sapiens
Database: Harmonizome dataset CTD Gene-Chemical Interactions
Link: http://ctdbase.org/detail.go?type=chem&acc=C024631
Set type: chemical
Association: gene-chemical associations by manual literature curation
Measurement: association by literature curation

Genes (7):
VEGFA, CSNK1A1, CXCL8, WWTR1, VIM, CCL2, IL6R
